Phenotype: dorsal transverse muscle cell
Species: Drosophila melanogaster
Database: FlyBase phenotype annotations (phenotypic class, or the anatomical structure affected)
Description: Any muscle cell (FBbt:00005074) that is part of some dorsal transverse muscle (FBbt:00058304).
Identifier: FBbt:00000471
Synonyms: DT1 muscle cell
Parent terms: is a transverse muscle cell; part of dorsal transverse muscle
Child terms with annotated genes: muscle cell of A1-7 dorsal transverse muscle 1 (6)

Genes whose perturbation gives this phenotype (5):
- numb (numb): numb<1> PMID:9428422
- polo (polo): polo<1> (embryonic stage) PMID:35140224
- tum (tumbleweed): tum<DH15> (embryonic stage) PMID:35140224
- htl (heartless): htl<80> (embryonic stage) PMID:9187139
- bsd (back seat driver): bsd<1> (embryonic stage) PMID:35140224

Further genes annotated to more specific terms (6):
slou, cdm, tin, insc, Ubx, Poxm
